Organism: Homo sapiens
Source: CellMarker 2.0
Tissue: Mammary gland
Condition: Breast Cancer

Marker genes (3):
- FLOT2 (flotillin 2): reported as ESA; experiment (PMID 21996747)
- ITGB3 (integrin subunit beta 3): reported as CD61; experiment (PMID 21996747)
- ITGA6 (integrin subunit alpha 6): reported as CD49f; experiment (PMID 21996747)

Cell type: Cancer stem cell, Mammary gland, Breast Cancer
Papers: CD49f and CD61 identify Her2/neu-induced mammary tumor-initiating cells that are potentially derived from luminal progenitors and maintained by the integrin-TGFbeta signaling. Oncogene 2011 (PMID 21996747)
